Organism: Rattus norvegicus
Source: miEAA, GO Annotations indirect mature

microRNAs (1):
- rno-miR-34a-5p

microRNA set: response to acidic pH (GO:0010447)
